# CC2D1A (coiled-coil and C2 domain containing 1A)

Organism: Homo sapiens
Source: TransmiR v3, ChIP-seq

Level 1: binding at a predicted promoter (25):
- hsa-mir-12136
- hsa-mir-144
- hsa-mir-26b
- hsa-mir-320e
- hsa-mir-3679
- hsa-mir-4257
- hsa-mir-4484
- hsa-mir-451a
- hsa-mir-4732
- hsa-mir-4740
- hsa-mir-5571
- hsa-mir-564
- hsa-mir-583
- hsa-mir-6132
- hsa-mir-615
- hsa-mir-6504
- hsa-mir-6513
- hsa-mir-6529
- hsa-mir-659
- hsa-mir-6741
- hsa-mir-6810
- hsa-mir-6859-1
- hsa-mir-760
- hsa-mir-7854
- hsa-mir-8089

Level 2: binding at a promoter supported by high-throughput data (18):
- hsa-mir-454
- hsa-mir-301a
- hsa-mir-3150a
- hsa-mir-4449
- hsa-mir-6501
- hsa-mir-6125
- hsa-mir-6874
- hsa-mir-1537
- hsa-mir-4639
- hsa-mir-3064
- hsa-mir-5047
- hsa-mir-15b
- hsa-mir-1296
- hsa-mir-16-2
- hsa-mir-658
- hsa-mir-1302-5
- hsa-mir-550a-1
- hsa-mir-6892
